Gene list: Zinc finger, AN1-type
Species: Homo sapiens
Database: Harmonizome dataset InterPro Predicted Protein Domain Annotations
Link: https://www.ebi.ac.uk/interpro/entry/IPR000058
Set type: protein domain
Association: protein-protein domain associations by sequence similarity to domain signatures
Measurement: association by computational motif search

Genes (8):
ZFAND2B ZFAND2A ZFAND1 ZFAND4 ZFAND3 IGHMBP2 ZFAND5 ZFAND6
